# PMC3065454__F8

Organism: Homo sapiens
Source: Harmonizome dataset PFOCR Pathway Figure Associations 2023
Set type: pathway

Advanced Computational Biology Methods Identify Molecular Switches for Malignancy in an EGF Mouse Model of Liver Cancer (Pathway Figure Optical Character Recognition, )

Genes (21):
PDK1, JAK1, AKT1, GRB2, NLK, EGF, INSR, SRC, FOXO4, GATA3, STAT2, ATF1, JAK2, STAT3, IRS1, IGF1R, RXRA, ADAM10, TRAF6, PAK1, ATF4

Study: PMC3065454
Link: https://pfocr.wikipathways.org/figures/PMC3065454__F8.html
